Organism: Arabidopsis thaliana
Source: Gene Ontology annotations
Aspect: molecular function
Evidence codes: IBA biological aspect of ancestor; IDA direct assay; IEA electronic annotation; IMP mutant phenotype

Genes annotated directly (2):
- AT5G04120 (Phosphoglycerate mutase family protein): enables, IDA PMID:22337887; IEA
- PSP: enables, IDA PMID:10196182; IMP PMID:30787133; IEA; IBA

GO term: L-phosphoserine phosphatase activity
Catalysis of the reaction: O-phospho-L-serine + H2O = L-serine + phosphate, on a free amino acid.
Identifier: GO:0036424
Parent terms: is a phosphatase activity
